PMC5013636-ncomms12601-s10.xlsx-miRNA UP Gene DOWN-Unnamed 1
Homo sapiens, Enrichr library Rummagene signatures

Study: PMC5013636
Set type: gene sets mined from supplementary tables of open-access papers
Resource: https://rummagene.com/

Labelled up (467):
FYCO1, NOTCH2, KCNT2, CAVIN2, TMOD1, ALPK3, MYLK, NCOA7, TACC2, PTCHD1, EGR1, ITPR1, GFPT2, NBEA, ADGRA2, SLC9A4, KCNJ3, KCNA1, RBM47, SLC11A2, TLCD2, FRMD4A, ARMCX1, BACH2, SEMA6A,
KDSR, VEGFC, AMOT, OSBPL6, ABI3BP, SRL, FGF7, CD200R1, TEF, SORBS2, SPART, CGNL1, KLF9, PLSCR4, GABARAPL1, TBC1D4, FRY, SCUBE3, NOVA1, SRGAP1, GPAM, PKDCC, ITSN1, PTPN21, PKD1,
RRAGD, ROR1, NCEH1, ADAMTSL3, RBM24, RTN3, CD200, INSC, LMOD1, PDE4D, SLC43A1, PTCH2, NFIB, SLC26A2, RERE, EBF3, SIK1, SLC25A4, DKK2, FGD5, RBPMS2, NECAB1, PCDH9, DACT1, ELOVL6,
NFIA, DLC1, HMGCR, MAP3K8, TANC1, PIK3R1, GPM6A, SLCO4C1, FADS6, SNAI1, SSH1, HIC1, ANK2, CORO2B, UNC80, CASZ1, TIMP3, SLC16A7, PCDH19, KBTBD11, WDR26, FAM107B, MFAP3L, ITPKB, ATP2A1,
ESRRG, JPH2, ALX4, CLIC5, SNX29, KSR1, DBT, STARD9, RBMS3, DUSP1, RNF180, EEPD1, ZBTB4, FGF2, SLC2A4, FRZB, KCTD12, MPDZ, FREM1, RGS6, CYBRD1, CBX4, EZH1, RALGAPA2, ADAMTS19,
DENND4C, CREB5, UTRN, BCAT2, CFL2, PPP1R9A, CPEB3, SLC14A1, PPARG, EGR2, GLUL, MYRIP, DTX4, LRIG1, MYLIP, ADD3, CNN3, GNAZ, FARP1, SYNPO2, PLEKHA6, SEMA3D, BTG2, ARHGAP24, TRIM3,
SORBS1, AGPAT3, PRICKLE2, SVEP1, FASN, SGK1, LIPH, TNFRSF11B, KY, NEGR1, ALCAM, AMOTL2, EPS8, BAIAP2, NCOA1, NTRK2, XYLT1, CRY2, EGR3, RGMA, PGAP1, LGR4, DPF3, RHPN2, PAFAH2,
STAB2, AGAP1, TMEM164, GAS7, LFNG, ARHGAP26, ZCCHC2, TMEM25, SEMA3A, PID1, LMTK1, DAGLA, GHR, CDC42EP2, MEOX2, EEF2K, PALM2AKAP2, DLG2, PTGER4, HIVEP3, SLC39A11, DTNA, EDNRB, RASD1, TLN2,
PTPRT, SESTD1, ACSL1, FAM13A, BICDL1, PLPP1, PPARA, BTBD9, SYNM, SESN1, INSIG1, INSR, LRP4, SLC60A1, PRELP, TLCD4, SLC2A12, HMGCS1, SPATA13, DHCR24, CREG1, TFPI, PKNOX2, LDB2, TRHDE,
GCNT2, VGLL3, PLEKHH2, CD200R1L, EFNA3, SHC4, FREM2, RAPGEF2, ISM1, GLIS2, GAB4, MAN2A2, FOXO3, JMJD1C, SCN4B, ITPR2, ACER2, TMTC1, GAB2, ACTA1, GULP1, PPARGC1A, SPRY1, MEGF9, RELN,
RORA, NTN1, AFF1, FAM168A, KLHL29, FGD4, ARHGAP20, ST3GAL5, NRXN1, NOS1, TMPRSS2, PLP1, KLF11, CDON, MCF2L, ARHGEF10, SRGAP2, SLC25A25, USP13, PTPN14, SYTL4, USP54, AK3, RGMB, DUSP16,
RECK, TACC1, TBX3, FNDC4, SASH1, IL34, PPARGC1B, NFIX, OPHN1, GPD1, AIF1L, SORT1, LONRF2, SDC3, LHFPL6, PDK4, FZD7, KALRN, CEBPA, PGRMC1, MTSS2, RGS2, SCARA3, PPM1H, ADGRD1,
GATA6, MSX1, CTTNBP2, RHPN2P1, ATP1A2, SRCIN1, PDE3A, ELOVL4, CDC14A, GPD1L, IQGAP2, HDX, SNCG, LEP, PHF1, ACVR2A, ADAMTSL1, CHAC1, RET, GPC6, ADGRL3, NR3C1, PGRMC2, COBL, FBLN5,
CXCL12, PDZD2, BCL2, FBXO32, PLCB4, PEX3, GRAMD2B, TNS1, PEG10, TGFBR3, PRKAR2B, PCDH20, CDKN1C, THRSP, FZD4, SOBP, PAQR3, TRIM2, PRR16, LRIG3, C2CD2, GPRC5C, CYP1B1, ETV1, MOCS1,
ZFPM2, MSRB3, ATG2A, G0S2, ACADSB, SNTB1, BEND7, DAB2, RCAN2, LPIN1, RARA, CPEB4, NEBL, NR4A3, MYH10, GABARAPL3, TNRC6C, CACNB4, ZBTB20, RASL12, RNF128, AXL, ZFHX3, FMN1, SH3BP5,
MLXIP, SLC31A1, GAN, KIT, FOSB, TPPP, ADAMTS10, RETREG1, MYOCD, ZBTB44, PDCD4, LIFR, TSHZ3, PADI2, TMEM135, ACOX1, PDXK, KCNJ16, NTF3, RNF150, GLDN, SMOC2, ATF3, FGF1, RTN4RL1,
TCF7L1, MITF, FOXC1, NCALD, PER2, ADAMTS15, PLPP3, SPEG, TFAP2B, PANK1, ATOH8, TTC28, SV2B, RASGEF1B, CADM2, DMD, LPL, DCLK2, EHBP1, RAPGEFL1, SMOC1, ST3GAL1, ADCY6, ZBTB10, HPSE2,
FA2H, LOXL4, GRAMD4, SLC16A2, SHANK3, SNX29P2, OSR1, CSF1, NTRK3, CRACR2B, ZFHX4, PPP1R12B, GATA2, RORC, IDH2, ANKRD33B, STARD13, POU6F1, CACNB1, SLC4A4, TSC22D3, SECISBP2L, SCN7A, RHBDL3, GK5,
ZDHHC9, KLF2, LONRF3, SYNE1, SLC8A3, TMEM100, ALAD, APBA1, LATS2, MTUS1, SLC46A3, POU2F3, ACVRL1, PPM1K, RIMS1, JAZF1, ZCCHC24
